Gene list: TRIB3
Species: Homo sapiens
Database: Harmonizome dataset KEA Substrates of Kinases
Description: tribbles pseudokinase 3. The protein encoded by this gene is a putative protein kinase that is induced by the transcription factor NF-kappaB. The encoded protein is a negative regulator of NF-kappaB and can also sensitize cells to TNF- and TRAIL-induced apoptosis. In addition, this protein can negatively regulate the cell survival serine-threonine kinase AKT1. Differential promoter usage and alternate splicing result in multiple transcript variants. [provided by RefSeq, Jul 2014] (NCBI Entrez Gene Database, 57761)
Link: http://www.ncbi.nlm.nih.gov/gene/57761
Set type: kinase
Association: substrate-kinase associations from low-throughput or high-throughput phosphoproteomics data
Measurement: association by data aggregation

Genes (3):
AKT1, AKT2, RBM48
